Organism: Rattus norvegicus
Source: Rat Genome Database disease ontology annotations
Evidence codes: ISO sequence orthology

Genes annotated directly (1):
- Phldb1 (pleckstrin homology-like domain, family B, member 1): ISO from ClinVar; ISO from OMIM

Disease: osteogenesis imperfecta type 23
This disease is a mild recessive form of OI, characterized by osteopenia with or without recurrent fractures, platyspondyly, short and bowed long bones, and widened metaphyses. Metaphyseal and vertebral changes regress after early childhood; osteopenia persists, but responds well to bisphosphonate.
Identifier: DOID:9002173
Synonyms: OI23; osteogenesis imperfecta type XXIII
Parent terms: is a osteogenesis imperfecta
